# ZNF655 (zinc finger protein 655)

Organism: Homo sapiens
Source: ChEA3 tissue library, osteoblast
Content: genes co-expressed with the factor in samples of this tissue

Co-expressed genes (300):
MYSM1, FNBP4, NKTR, SRSF11, OGA, SLC38A2, YTHDC2, DMTF1, VPS36, PAXBP1, RP11-295P9.13, ZBED5, CCDC39, RIMKLB, FBXO11, DCAF17, SUN1, ZNF418, LATS1, ZNF84, ZKSCAN8, RCOR3, LPGAT1, ZNF224, UBXN4,
RBM26, BCLAF3, FKTN, METTL14, ETAA1, USP48, RNPC3, ZDHHC17, FBN1, PPIEL, CCNT2, PEX1, SENP6, PRPF39, SCAF11, ZNF12, OR2C3, CCDC146, ZNF10, TRAPPC11, KMT5B, PGAP1, RBM39, RALGAPB, NR2C1,
RNF103, SOS1, IFT80, MASP2, GTF2I, SOS2, CAPN7, TSSK4, RNF19A, MARCHF6, DCAF10, PEAK1, TTBK2, KIAA0232, ADD3, ZNF33A, UBTD2, BMS1P1, UBN2, GGNBP2, ZNF449, MON2, TAF1, VDAC1P8, SH3YL1,
PPM1A, ULK2, NSD3, VPS54, SON, PJVK, MRPS31P5, TEAD1, ZNF441, PLEKHG4, RBP5, ZFC3H1, FEM1B, FAM8A1, MIA3, DPY19L4, ZNF248, TBC1D3P5, CGGBP1, RGL4, POGZ, RBM5, SPIN3, FSTL1, CTD-2623N2.3,
ABI2, ATP11B, HEG1, BPTF, GLT8D1, SENP7, ZNF662, RAB30, MARCHF7, TIA1, NF1, FAM13B, LANCL1, TARBP1, CREBZF, ZNF577, ZNF181, CRYZP1, SMC5, FBXW2, RANBP9, UBXN7, ZNF251, FBXO3, RPS6KB1,
DPP8, DDX17, OVGP1, RNF139, ADAMTS10, NHLRC2, RALGAPA1, USP25, FHIP2A, RBM33, ZNF615, TJP1, MTX3, SCAF8, OGT, SGMS2, KIF28P, BTAF1, COLQ, THOC2, MARCHF1, TMEM168, NAPEPLD, POLI, WDR11,
ZFP28, NAALADL2, GOLM2, DAAM1, ZFP90, DCAF8, CRYGS, BMPR2, TBC1D3B, ZNF354C, ZMYND11, NIPBL, PAN2, OTUD4, RBMS1, HYCC2, CLCC1, BIVM, NPIPB4, PIGK, EBLN2, ZNF197, ANAPC4, DSTNP1, GOLGA6L5P,
NFE2L2, SPTAN1, TUT4, ZKSCAN1, GON4L, HGSNAT, TRMT13, ZNF621, RP11-848P1.9, PNISR, OCLM, SLC23A1, HECTD2, ZNF154, INPP4A, ARID4B, THOC1, TBC1D19, ZMAT3, SAV1, DOP1A, AHCYL2, AGL, SF3B1, RNF170,
RP11-762H8.2, PTPN21, FAN1, QKI, RNF38, EXOG, ZDHHC21, RP11-419C5.2, ZNF664, MYLIP, RP11-114F3.5, ZNF302, RNF146, SUPT7L, DDX5, ATXN7, TBC1D29P, PRP4K, WASL, GALNT1, NPHP3, COG3, SS18, PARP6, SPPL2A,
BRD10, ZNF529, ZNF189, BMS1P4, TIGD7, TTC14, TMEM87A, UVSSA, FNBP1, PTPRM, ZNF800, REV1, AF011889.5, WDR27, ERCC6, ARHGEF12, GPBP1L1, CSPP1, SPAST, SESTD1, NCOA7, RP11-632K20.7, NCKAP1, CARF, VPS13A,
GAB1, FBXL17, GLG1, LHX4, ZMYM5, RP1-290F12.3, UBE2FP3, MPDZ, MDGA1, FYRD1, AKAP11, MFAP5, PHKB, NEK1, PAFAH1B1, SMIM14, IL1RAP, ZBTB1, BMPR1A, MSANTD2, SGMS1, DNAJB14, AGO4, KRIT1, PLEKHA1,
NEO1, SLC37A3, WNK1, CRIPAK, ARHGEF10, ZFYVE16, SP1, SLC35A1, SNRNP48, ZBED3, GABPA, SIKE1, CMTR2, HERC2P2, CTC-493P15.2, FGF14, CATSPERE, BTN2A3P, CCDC80, MED23, DGKD, AHSA2P, CAMSAP2, ZNF287, VAMP4
